Organism: Homo sapiens
Source: Rat Genome Database disease ontology annotations
Evidence codes: IAGP association of genotype and phenotype

Genes annotated directly (1):
- CFAP43 (cilia and flagella associated protein 43): IAGP from ClinVar; IAGP from OMIM; IAGP from ClinVar PMID:25741868; 1 more

Disease: normal pressure hydrocephalus 1
A normal pressure hydrocephalus that has material basis in heterozygous mutation in the CFAP43 gene on chromosome 10q25.
Identifier: DOID:0070687
Synonyms: HYDNP1
Parent terms: is a autosomal dominant disease; is a normal pressure hydrocephalus
